Organism: Homo sapiens
Source: Probes & Drugs

Targets (4):
- CBFB (core-binding factor subunit beta): biochemical pActivity 5.64
- METAP1 (methionyl aminopeptidase 1): biochemical pActivity 4.31
- METAP2 (methionyl aminopeptidase 2): cellular pActivity 4.74
- SGSM3 (small G protein signaling modulator 3): biochemical pActivity 5.77

Compound: PD182530
